# hsa-miR-520h

Organism: Homo sapiens
Source: miRecords validated targets

Validated targets (2):
- ABCG2 (ATP binding cassette subfamily G member 2 (JR blood group)): PMID 18189265
- VEGFA (vascular endothelial growth factor A): PMID 18320040
